Organism: Canis lupus familiaris
Source: Gene Ontology annotations
Aspect: molecular function
Evidence codes: IEA electronic annotation

Genes annotated directly (1):
- QNG1 (Q-nucleotide N-glycosylase 1): enables, IEA

GO term: queuosine nucleosidase activity
Catalysis of the reaction: queuosine 5'-phosphate + H2O = queuine + D-ribose 5-phosphate.
Identifier: GO:0106432
Synonyms: queuosine nucleoside glycosylase; tRNA queuosine nucleoside glycosylase
Parent terms: is a purine nucleosidase activity
